epidermolysis bullosa simplex 6, generalized, with scarring and hair loss
Homo sapiens, GenCC gene-disease validity submissions

Identifier: MONDO:0015006

Genes (1):
- KLHL24 (kelch like family member 24): moderate (autosomal dominant, Ambry Genetics); strong (autosomal dominant, Ambry Genetics); strong (autosomal dominant, Genomics England PanelApp); strong (autosomal dominant, Labcorp Genetics (formerly Invitae)) PMID:27798626 PMID:27889062; 3 more
